Transcription factor: ZNF213 (zinc finger protein 213)
Species: Homo sapiens
Database: ChEA3 tissue library, breast
Content: genes co-expressed with the factor in samples of this tissue

Co-expressed genes (300):
PIGQ, WDR24, PLEKHH3, RAB40C, RHOT2, TSC2, MGRN1, ZNF205, PAK4, TBC1D10B, RUSF1, ZNF865, MED25, INTS1, CAPN10, SIX5, TELO2, TNRC18, PACS2, GAA, BRF1, RHBDF1, PPP1R37, UBALD1, RABEP2,
CLCN7, ANAPC2, ZC3H3, FAAP100, FAM234A, AMDHD2, CAMSAP3, LMF1, FASTK, RNF31, RAB11FIP3, CAPN15, MAP3K11, EPN1, SCAF1, PPP1R16A, CRIP2, POLRMT, ZNF444, EHMT2, KCTD13, SNAPC4, GRAMD1A, LTBP3, TAF1C,
NPDC1, ZNF768, ZBTB7B, PKD1P6, FCSK, BTBD2, CTBP1, ROGDI, DGKQ, LZTS2, ZNF316, FIZ1, FBRSL1, METTL25B, MIB2, PTOV1, FBXL19, FBXW4, E4F1, SPPL2B, CACFD1, WBP1, NAA60, IDUA, PKD1,
DMPK, TMEM259, MAU2, BICRA, TNK2, PIP5K1C, HDAC10, NOXA1, SYMPK, PFKL, LRP3, SLC38A10, SGSH, WDR90, CEP170B, GLIS2, PGAP6, PPP1R12C, SLC2A4RG, ACAP3, LRCH4, D2HGDH, RFNG, PIDD1, REPIN1,
AC138969.4, FBRS, NUMA1, NCOR2, ATP13A1, SPNS1, SGSM2, HSF1, CNKSR1, IRF2BP1, MTA1, ARMC5, ZNF467, VPS9D1, ATN1, ARHGEF10L, NEURL4, SHARPIN, FAAH, CIC, WDR6, C1orf159, DGKZ, B4GALNT4, MAPK8IP3,
TBC1D17, RHPN1, OBSL1, SLC12A9, RP11-1212A22.1, ZFTRAF1, CC2D1A, NCKAP5L, DMWD, KMT2B, FZR1, PKD1P1, PNKP, FKBP8, IFT140, PWWP2B, DPP7, PRR36, PRR12, TUBGCP6, SF3A2, ADGRL1, ADAMTS13, GAK, SCRIB,
ARVCF, MROH1, DUSP8, FHIP2B, ABHD17A, NFIC, GLI4, CLASRP, MAN2C1, SCAMP4, ARHGAP33, FBXW5, HOOK2, RP11-514P8.6, FLYWCH1, ZMIZ2, ABCA2, HGS, CDAN1, MIIP, RNPEPL1, RING1, CFAP410, TECPR1, ARFGAP1,
GPAA1, KAT8, MXD4, DHX34, SH3GLB2, AP1G2, MAP1S, WASH2P, SPATA2L, CPSF1, CHTF18, IRX3, BICDL2, SLC26A1, SREBF1, GGA1, TMC4, SHC2, PICK1, EML3, GRK2, INPPL1, DUS1L, CDC42BPG, PELP1,
TRAPPC14, CIAO3, CEP131, RABL6, SLC25A29, PLXNB2, SBNO2, ATXN2L, FBXO46, NUBP2, DTX3, PARP10, AGRN, HEXD, TYK2, SCRN2, ZER1, TLE2, DNASE1L2, TBL3, FOXP4, APBB3, TRMT2A, MAFK, SSH3,
ATG4B, OGFR, DOCK6, ZNF282, TLE5, MYL5, RBBP8NL, MED16, ENKD1, SLC67A1, WIZ, TBKBP1, RTEL1-TNFRSF6B, LMF2, RPUSD1, MIDN, NHSL3, HDAC7, CUL7, ARHGEF16, TESK1, KIFC2, PCNX3, TMEM175, MED15,
ULK1, EPS8L1, LAMA5, ATP13A2, CROCC, TJP3, WASH3P, ZNF628, PRSS22, TP53I13, CAMTA2, SCAP, SAMD10, SSBP4, AP5Z1, ZNF646, NME3, KMT5C, NPRL3, NPIPA1, ZNF862, PPAN-P2RY11, INTS11, USP20, CABIN1,
HIP1R, MMP25, HAGHL, PTPN23, MYO15B, TP53I11, TEAD3, MZF1, STK25, RAI1, TUT1, AGAP3, WASH7P, SYNE4, MMP17, LRRN2, SLX1A, ZBTB48, MIER2, R3HDM2, STRN4, NPEPL1, PLXNB1, ZNF775, POLL
